Organism: Xenopus laevis
Source: Gene Ontology annotations
Aspect: biological process
Evidence codes: ISS sequence or structural similarity

Genes annotated directly (1):
- brf2.S: acts upstream of or within, ISS

Further genes annotated to more specific terms (2):
- znf143.S (zinc finger protein 143 S homeolog)
- maf1.L

GO term: regulation of transcription by RNA polymerase III
Any process that modulates the frequency, rate or extent of transcription mediated by RNA ploymerase III.
Identifier: GO:0006359
Synonyms: regulation of transcription from Pol III promoter; regulation of transcription from RNA polymerase III promoter
Parent terms: is a regulation of DNA-templated transcription
Regulates: regulates transcription by RNA polymerase III
Child terms with annotated genes: negative regulation of transcription by RNA polymerase III (1); positive regulation of transcription by RNA polymerase III (1)
